SRRM4 (Homo sapiens): relations recorded in curated interaction databases

SRRM4 interacts with AKAP17A (IntAct/BioGRID) [PMID 32296183]; ARL6IP4 (BioGRID) [PMID 32296183]; C16orf87 (IntAct/BioGRID) [PMID 32296183]; C1orf35 (IntAct/BioGRID) [PMID 32296183, 34133714]; CACNA1A (IntAct/BioGRID) [PMID 21078624]; CDC37 (IntAct/BioGRID) [PMID 32296183]; CLK1 (IntAct/BioGRID) [PMID 32296183, 34133714]; CLK4 (IntAct/BioGRID) [PMID 32296183]; EGFR (BioGRID) [PMID 28065597]; FAM9B (IntAct/BioGRID) [PMID 32296183]; LUC7L (BioGRID) [PMID 34133714]; LUC7L2 (IntAct/BioGRID) [PMID 32296183, 34133714]; LUZP4 (IntAct/BioGRID) [PMID 32296183]; MCRS1 (IntAct/BioGRID) [PMID 32296183]; PRPF38A (BioGRID) [PMID 34133714]; RBM25 (IntAct/BioGRID) [PMID 32296183]; RBM39 (IntAct/BioGRID) [PMID 32296183]; RBMX2 (IntAct/BioGRID) [PMID 32296183]; RNPS1 (IntAct/BioGRID) [PMID 32296183]; RSRC1 (IntAct/BioGRID) [PMID 32296183]; SNIP1 (IntAct/BioGRID) [PMID 32296183]; SNRNP70 (IntAct/BioGRID) [PMID 32296183]; SREK1 (BioGRID) [PMID 34133714]; SRRM1 (IntAct/BioGRID) [PMID 32296183]; SRSF11 (IntAct/BioGRID) [PMID 32296183, 34133714].
SRRM4 interacts with SRSF4 (BioGRID) [PMID 34133714]; TBC1D26 (BioGRID) [PMID 32296183]; U2AF1 (IntAct/BioGRID) [PMID 32296183]; UBE2I (BioGRID) [PMID 34133714]; WDR5 (IntAct/BioGRID) [PMID 32296183]; ZNF124 (IntAct/BioGRID) [PMID 32296183]; ZNF286A (IntAct/BioGRID) [PMID 32296183]; ZNF699 (IntAct/BioGRID) [PMID 32296183]; ZRSR2 (IntAct/BioGRID) [PMID 32296183, 34133714]; ZRSR2P1 (IntAct/BioGRID) [PMID 32296183].